# GO0016780 phosphotransferase activity for other substituted phosphate groups

Organism: Mus musculus
Source: miEAA, miRWalk GO mature

microRNAs (7):
mmu-miR-9-5p mmu-miR-7b-5p mmu-miR-136-5p mmu-miR-30e-5p mmu-miR-24-3p mmu-miR-340-5p mmu-miR-324-3p
